Organism: Homo sapiens
Source: KEA3, HIPPIE library
Content: binding partners from HIPPIE

Interacting proteins (35):
- ADO (2-aminoethanethiol dioxygenase)
- ADPGK (ADP dependent glucokinase)
- APP (amyloid beta precursor protein)
- DDR1 (discoidin domain receptor tyrosine kinase 1)
- EFNB2 (ephrin B2)
- EGFR (epidermal growth factor receptor)
- ELAVL1 (ELAV like RNA binding protein 1)
- EPHB6 (EPH receptor B6)
- EPO (erythropoietin)
- FBXO7 (F-box protein 7)
- GABRE (gamma-aminobutyric acid type A receptor subunit epsilon)
- GRIN1 (glutamate ionotropic receptor NMDA type subunit 1)
- H1-2 (H1.2 linker histone, cluster member)
- IL17RC (interleukin 17 receptor C)
- JUN (Jun proto-oncogene, AP-1 transcription factor subunit)
- KLRG2 (killer cell lectin like receptor G2)
- LRRIQ1 (leucine rich repeats and IQ motif containing 1)
- MRAP2 (melanocortin 2 receptor accessory protein 2)
- NRROS (negative regulator of reactive oxygen species)
- P2RX2 (purinergic receptor P2X 2)
- PARD6A (par-6 family cell polarity regulator alpha)
- PCDHA12 (protocadherin alpha 12)
- PCDHAC2 (protocadherin alpha subfamily C, 2)
- PCDHGA5 (protocadherin gamma subfamily A, 5)
- PKM (pyruvate kinase M1/2)
- RASA1 (RAS p21 protein activator 1)
- SCGB2A2 (secretoglobin family 2A member 2)
- SDC3 (syndecan 3)
- SLC26A3 (solute carrier family 26 member 3)
- ST8SIA4 (ST8 alpha-N-acetyl-neuraminide alpha-2,8-sialyltransferase 4)
- TCTN2 (tectonic family member 2)
- TMEM17 (transmembrane protein 17)
- TMPRSS3 (transmembrane serine protease 3)
- TP53 (tumor protein p53)
- ZSCAN5A (zinc finger and SCAN domain containing 5A)

Kinase: EPHB4 (EPH receptor B4)
